Gene set: LINC01544
Species: Homo sapiens
Database: Enrichr library lncHUB lncRNA Co-Expression
Set type: genes whose expression correlates most with the named gene across public RNA-seq samples
Resource: https://amp.pharm.mssm.edu/lnchub/

Genes (100):
- CNTNAP5 (contactin associated protein family member 5)
- FAM151A (family with sequence similarity 151 member A)
- RTP2 (receptor transporter protein 2)
- PACRG (parkin coregulated)
- SULT1C2 (sulfotransferase family 1C member 2)
- NR3C2 (nuclear receptor subfamily 3 group C member 2)
- KRTAP5-3 (keratin associated protein 5-3)
- PPARGC1A (PPARG coactivator 1 alpha)
- MUC20 (mucin 20, cell surface associated)
- HEPACAM2 (HEPACAM family member 2)
- NSUN7 (NOP2/Sun RNA methyltransferase family member 7)
- FXYD6-FXYD2 (FXYD6-FXYD2 readthrough)
- PLCG2 (phospholipase C gamma 2)
- RHBG (Rh family B glycoprotein)
- ARL6 (ARF like GTPase 6)
- TMEM61 (transmembrane protein 61)
- AVPR1A (arginine vasopressin receptor 1A)
- ATP6V1G3 (ATPase H+ transporting V1 subunit G3)
- WDR72 (WD repeat domain 72)
- CLNK (cytokine dependent hematopoietic cell linker)
- PLCL2 (phospholipase C like 2)
- GALNT17 (polypeptide N-acetylgalactosaminyltransferase 17)
- KRTAP5-8 (keratin associated protein 5-8)
- SMIM5 (small integral membrane protein 5)
- LAMB4 (laminin subunit beta 4)
- THSD7A (thrombospondin type 1 domain containing 7A)
- ATP6V1B1 (ATPase H+ transporting V1 subunit B1)
- KIF13B (kinesin family member 13B)
- CR1L (complement C3b/C4b receptor 1 like)
- TFCP2L1 (transcription factor CP2 like 1)
- MOB1B (MOB kinase activator 1B)
- TMEM213 (transmembrane protein 213)
- ADAMTSL1 (ADAMTS like 1)
- ACSS3 (acyl-CoA synthetase short chain family member 3)
- ACAT1 (acetyl-CoA acetyltransferase 1)
- TBC1D14 (TBC1 domain family member 14)
- HSD11B2 (hydroxysteroid 11-beta dehydrogenase 2)
- FXYD2 (FXYD domain containing ion transport regulator 2)
- SYT10 (synaptotagmin 10)
- SLC43A2 (solute carrier family 43 member 2)
- NKX6-1 (NK6 homeobox 1)
- ATP6V1A (ATPase H+ transporting V1 subunit A)
- GABARAPL1 (GABA type A receptor associated protein like 1)
- OXCT1 (3-oxoacid CoA-transferase 1)
- DEFB1 (defensin beta 1)
- SCIN (scinderin)
- RCAN2 (regulator of calcineurin 2)
- CA12 (carbonic anhydrase 12)
- PLA2G4F (phospholipase A2 group IVF)
- RNF212B (ring finger protein 212B)
- KRTAP5-7 (keratin associated protein 5-7)
- TBC1D1 (TBC1 domain family member 1)
- AP5M1 (adaptor related protein complex 5 subunit mu 1)
- OGDH (oxoglutarate dehydrogenase)
- SLC16A7 (solute carrier family 16 member 7)
- TIMD4 (T cell immunoglobulin and mucin domain containing 4)
- KLK15 (kallikrein related peptidase 15)
- SMIM34 (small integral membrane protein 34)
- SMIM24 (small integral membrane protein 24)
- PTGER3 (prostaglandin E receptor 3)
- LOC107983987 (small integral membrane protein 34B)
- KLHL3 (kelch like family member 3)
- OR1L8 (olfactory receptor family 1 subfamily L member 8)
- KATNAL2 (katanin catalytic subunit A1 like 2)
- TMEM116 (transmembrane protein 116)
- LRIT3 (leucine rich repeat, Ig-like and transmembrane domains 3)
- AMPD3 (adenosine monophosphate deaminase 3)
- LIN7A (lin-7 cell polarity scaffold A)
- SLC22A8 (solute carrier family 22 member 8)
- GPRC6A (G protein-coupled receptor class C group 6 member A)
- MYO1H (myosin IH)
- INSYN1 (inhibitory synaptic factor 1)
- BSND (barttin CLCNK type accessory subunit beta)
- FOXI2 (forkhead box I2)
- FOXI1 (forkhead box I1)
- UNC5D (unc-5 netrin receptor D)
- ATP6AP2 (ATPase H+ transporting accessory protein 2)
- SYT17 (synaptotagmin 17)
- CGNL1 (cingulin like 1)
- RNF152 (ring finger protein 152)
- PRDM4 (PR/SET domain 4)
- CLCNKB (chloride voltage-gated channel Kb)
- AUH (AU RNA binding methylglutaconyl-CoA hydratase)
- ATP6V0A4 (ATPase H+ transporting V0 subunit a4)
- FGF9 (fibroblast growth factor 9)
- SLC4A1 (solute carrier family 4 member 1 (Diego blood group))
- TMEM38A (transmembrane protein 38A)
- ERP27 (endoplasmic reticulum protein 27)
- DUSP15 (dual specificity phosphatase 15)
- SLC4A9 (solute carrier family 4 member 9)
- DMRT2 (doublesex and mab-3 related transcription factor 2)
- PVALB (parvalbumin)
- CLDN8 (claudin 8)
- TMEM72 (transmembrane protein 72)
- TRIM50 (tripartite motif containing 50)
- GPAT3 (glycerol-3-phosphate acyltransferase 3)
- STAP1 (signal transducing adaptor family member 1)
- ATP6V0D2 (ATPase H+ transporting V0 subunit d2)
- STPG2 (sperm tail PG-rich repeat containing 2)
- OGDHL (oxoglutarate dehydrogenase L)
